Organism: Macaca mulatta
Source: Gene Ontology annotations
Aspect: biological process
Evidence codes: IEA electronic annotation

Genes annotated directly (1):
- MED25 (mediator complex subunit 25): involved in, IEA

GO term: positive regulation of mediator complex assembly
Any process that activates or increases the frequency, rate or extent of mediator complex assembly.
Identifier: GO:2001178
Parent terms: is a positive regulation of protein-containing complex assembly; is a regulation of mediator complex assembly
Regulates: positively regulates mediator complex assembly
